Organism: Gallus gallus
Source: Gene Ontology annotations
Aspect: biological process
Evidence codes: IEA electronic annotation

Genes annotated directly (1):
- NR4A3 (nuclear receptor subfamily 4 group A member 3): involved in, IEA

GO term: positive regulation of mast cell activation by Fc-epsilon receptor signaling pathway
An Fc-epsilon receptor signaling pathway that results in the change in morphology and behavior of a mast cell resulting from exposure to a cytokine, chemokine, soluble factor, or to (at least in mammals) an antigen which the mast cell has specifically bound via IgE bound to Fc-epsilonRI receptors.
Identifier: GO:0038097
Synonyms: Fc epsilon RI-dependent mast cell activation; Fc epsilon RI-mediated mast cell activation; positive regulation of mast cell activation by Fc-epsilon receptor signalling pathway
Parent terms: is a Fc receptor mediated stimulatory signaling pathway; is a positive regulation of mast cell activation; is a Fc-epsilon receptor signaling pathway
